# trimethylaminuria

Organism: Homo sapiens
Source: Rat Genome Database disease ontology annotations
Evidence codes: EXP inferred from experiment; IAGP association of genotype and phenotype

An inherited metabolic disorder characterized by the inability to break down trimethylamine and has material basis in homozygous or compound heterozygous mutation in the gene encoding flavin-containing monooxygenase-3 on chromosome 1q24.

Genes annotated directly (2):
- FMO3 (flavin containing dimethylaniline monoxygenase 3): EXP from CTD PMID:12214664; IAGP from ClinVar; IAGP from OMIM; 19 more
- FMO4 (flavin containing dimethylaniline monoxygenase 4): IAGP from ClinVar PMID:25741868

Identifier: DOID:0080361
Synonyms: fish malodor syndrome; fish odor syndrome; FMO3-related disorder; FMO3-RELATED DISORDERS; stale fish syndrome; TMAU
Parent terms: is a autosomal recessive disease; is a inherited metabolic disorder
